GO term: iron import into the mitochondrion
Species: Arabidopsis thaliana
Database: Gene Ontology annotations
Description: The process in which iron is transported from the cytosol into the mitochondrial matrix.
Identifier: GO:0048250
Synonyms: mitochondrial iron cation transmembrane transport; mitochondrial iron transport
Parent terms: is a iron ion transmembrane transport
Aspect: biological process
Evidence codes: IBA biological aspect of ancestor; IGI genetic interaction

Genes annotated directly (3):
- AT1G07025 (Mitochondrial substrate carrier family protein): involved in, IBA
- AT1G07030 (Mitochondrial substrate carrier family protein): acts upstream of or within, IGI with AT2G30160 PMID:31850005; IGI with SGD:S000003669, SGD:S000005861 PMID:31850005
- AT2G30160 (Mitochondrial substrate carrier family protein): acts upstream of or within, IGI with AT1G07030 PMID:31850005; IGI with SGD:S000003669, SGD:S000005861 PMID:31850005 | involved in, IBA
